12041670-Table3
Homo sapiens, Harmonizome dataset GeneSigDB Published Gene Signatures

Study: PMID:12041670
Link: http://genesigdb.org/genesigdb/signaturedetail.jsp?signatureId=12041670-Table3
Set type: PubMedID
Association: gene-PubMedID associations by PubMedID of publication reporting gene signature
Measurement: association by data aggregation

Genes (14):
- TP53BP1 (tumor protein p53 binding protein 1)
- TBP (TATA-box binding protein)
- HMGB2 (high mobility group box 2)
- CCNB1 (cyclin B1)
- SMARCA2 (SWI/SNF related BAF chromatin remodeling complex subunit ATPase 2)
- ZNF267 (zinc finger protein 267)
- ZNF7 (zinc finger protein 7)
- ZNF133 (zinc finger protein 133)
- UBE2A (ubiquitin conjugating enzyme E2 A)
- PIK3C3 (phosphatidylinositol 3-kinase catalytic subunit type 3)
- DNA2 (DNA replication helicase/nuclease 2)
- NR2F2 (nuclear receptor subfamily 2 group F member 2)
- PPP2R5A (protein phosphatase 2 regulatory subunit B'alpha)
- GYG1 (glycogenin 1)
